Organism: Homo sapiens
Source: Harmonizome dataset TargetScan Predicted Nonconserved microRNA Targets
Set type: microRNA
Association: target gene-microRNA associations predicted using nonconserved miRNA seed sequences
Measurement: association by computational motif search

Genes (380):
DECR1 NANP ZNF354C PWWP2A CPOX TUSC1 DDTL MRPS34 KAT2A CAMKMT ANKRD54 EIF2AK2 PDHX FMO5 BORA PTGR1 FBXO38 ANGPTL5 DLD BCL10 MYH15 IL17RB LPIN3 SYTL5 PIP4K2C
WIF1 PKHD1L1 ZMYND12 EMP1 BLOC1S5 SCG3 GXYLT2 FIGN VEZT SORCS3 DPP10 CCDC169 SEC22B ITFG2 IL1R1 F2R POLR2D TMEM237 SYNE3 ZNF549 LYRM2 ESF1 SUMF1 SLC17A4 DRD1
DENND10 DCUN1D1 CACYBP EPB41 AUH ZNF800 JAGN1 SLC16A1 PDGFRA POLI TMC5 STRAP GADL1 HDDC2 TENT4B PID1 BZW1 YY2 FAT3 GBP3 TMEM182 HERC4 TSPAN31 ANO1 EVC2
OSCAR TMEM168 BIN2 ASPH FOXA1 WDR3 TRIM58 TRMT11 DISC1 ABCB6 ST8SIA4 PRKCH MYCT1 PDE3A DMRTB1 EXOSC2 LILRB2 BBS7 RNFT2 ERAP1 ZBTB22 PTCHD4 RNASE6 MFSD1 IMPG2
ST13 SIRPA RNF121 RFLNB CRISP1 DMTF1 CCDC141 SEPTIN11 FUT2 AP3M2 GALP SLC16A14 TOMM22 IQCJ PLCXD3 FCGRT SRI FAM216B CD200 RBL1 TMBIM1 CRYZL1 FANCE CCR2 PRKD1
FAM222B PDE4C ACTR8 TUT4 LST1 CRNKL1 ZNF441 BIRC2 ZNF286A TMOD2 PFKM TMEM87A ZNF286B OIT3 GPR61 ZNF300 ARHGEF12 SKA3 ZNF793 VN1R1 GTF2H1 TPI1 PDP1 ZC3H7A ZNF436
ARL6IP5 EID2B CDK5R2 OXR1 APOL4 FNTA SF3B1 MRPL19 ZCCHC10 VPS36 IBTK LRRC40 SUZ12 GPR155 CHD7 GRAPL HAS2 LIN28A ALG6 DIP2B MTRFR CCDC69 C1QTNF3 MMP24 PRICKLE1
ZNF443 TIPRL SPIN4 RIOK1 LHFPL3 PPM1E LMTK1 CYGB MIB1 NDUFAF6 BACH1 SUSD5 ZNF250 PCYOX1L PLPPR4 MTHFD1L SLC30A10 XRCC2 RADX TMEM18 POLH KCNJ9 POF1B CD163 ZNF257
PLEKHG4B DHX38 PRRX1 C22orf46P RGS7BP PRDM4 GCSAM MAGI1 TSPAN18 SLC35E2A ANO6 RTKN2 DRAP1 ADGRE3 DDIT4L RNF217 ZIK1 ZNF197 PM20D2 E2F6 OR51E2 CCR5 FKBP5 CYP51A1 SS18
ZNF254 NDUFAF4 NOLC1 IL1RAP BAG3 PDCD6 CCSAP NUDT15 ZNF875 TENM2 RASSF8 ESYT2 PAQR3 ANKRD34B LTAP1 NLRP5 RGS2 MAPK8IP2 MID1 FCGR1A POFUT3 HES2 SPON1 BCL6B CATSPER2
OPHN1 FGD5 SEMA3D PRKRA ARIH2 NUP42 PURB NPL ERCC6L VCF1 FDX2 SNX4 DCUN1D5 HPSE2 WDR1 ISM1 PRKAB2 NIBAN1 RASSF10 HYAL4 ANAPC16 VPREB1 FBXL17 CDKL2 TBC1D12
CDRT4 PNRC2 SETD6 HNF4G FAM3B RBM24 CYP20A1 CDYL2 INA DEPTOR IL1A ST8SIA6 SGCG PON2 INTS2 SMC6 DERL1 BTN1A1 UBFD1 ZFYVE9 ATP6V0A2 GGA2 ZNF37A ZFP1 SGCB
DUSP16 ZMYM2 ALG2 FAM111A RUSC1 CAPN2 PROX1 MTMR7 ANGEL1 TSSK6 RASGRF2 OXCT1 CPSF2 THPO LAX1 CDC73 RTN3 EPHB6 TNFSF10 SPACA1 INIP ZNF792 IFNG SLC16A7 GPR176
CPT1B CXCL3 GABRG2 YIPF1 LHFPL5 P2RX1 SYT11 IL1B SHPRH CKAP2 FKBP3 MRPS14 ASB9 DSC2 MCM9 SLFN13 RAPGEF2 CDH26 RMND5A MRPL22 MTMR8 DDX19A CPLANE1 ST8SIA3 DNAJC6
DCAKD ZNF676 ANKIB1 MEGF9 TEX13B TRIM13 GNAT1 EXOC8 XPO7 NDN GRIP2 C12orf75 BCAS1 EPB41L5 PDSS2 ABCB5 WT1 CDCA8 DNAJC15 SLC44A5 ARHGAP42 P4HA1 RBAK ARAP2 ESAM
ABCC6 SGCD MRPL35 LZTS3 RAB13

Gene list: hsa-miR-3938
Link: http://www.targetscan.org/cgi-bin/targetscan/vert_70/targetscan.cgi?mirg=hsa-miR-3938
